GO term: tumor necrosis factor receptor binding
Species: Dictyostelium discoideum
Database: Gene Ontology annotations
Description: Binding to a tumor necrosis factor receptor.
Identifier: GO:0005164
Synonyms: TNF receptor binding
Parent terms: is a tumor necrosis factor receptor superfamily binding
Aspect: molecular function
Evidence codes: IBA biological aspect of ancestor

Genes annotated directly (2):
- DDB_G0273643 (hypothetical protein): enables, IBA
- DDB_G0273381 (hypothetical protein): enables, IBA
